SG_yjiS iModulon
Escherichia coli K-12 MG1655, iModulonDB, dataset precise815

Category: Unknown
Method: independent component analysis of an RNA expression compendium
Expression variance explained: 0.05%

Member genes:
- yjiS (b4341): DUF1127 domain-containing protein YjiS [Function unknown]
